AT5G05790 (part 2 of 2)
Arabidopsis thaliana, AGRIS AtRegNet

DAP-seq targets, PMID 27203113, continued:
AT4G07945, AT4G08053, AT4G08056, AT4G08071, AT4G08080, AT4G08090, AT4G08093, AT4G08096, AT4G08110, AT4G08160, AT4G08230, AT4G08333, AT4G08336, AT4G08347, AT4G08395, AT4G08450, AT4G08520, AT4G08550, AT4G08670, AT4G08790, AT4G08895, AT4G08910, AT4G08970, AT4G08995, AT4G09040,
AT4G09070, AT4G09150, AT4G09420, AT4G09430, AT4G09490, AT4G09630, AT4G09920, AT4G10130, AT4G10160, AT4G10170, AT4G10190, AT4G10200, AT4G10520, AT4G10700, AT4G10870, AT4G11000, AT4G11100, AT4G11270, AT4G11310, AT4G11340, AT4G11375, AT4G11730, AT4G11750, AT4G11770, AT4G12050,
AT4G12130, AT4G12240, AT4G12260, AT4G12530, AT4G12790, AT4G13010, AT4G13030, AT4G13100, AT4G13110, AT4G13120, AT4G13960, AT4G14200, AT4G14270, AT4G14460, AT4G14470, AT4G14530, AT4G14815, AT4G15260, AT4G15390, AT4G15470, AT4G15590, AT4G15630, AT4G15660, AT4G15860, AT4G15930,
AT4G16215, AT4G16410, AT4G16530, AT4G16670, AT4G16680, AT4G16800, AT4G16840, AT4G16880, AT4G17100, AT4G17210, AT4G17250, AT4G17310, AT4G17483, AT4G17616, AT4G17720, AT4G17900, AT4G17930, AT4G17940, AT4G18080, AT4G18150, AT4G18255, AT4G18340, AT4G18375, AT4G18410, AT4G18420,
AT4G18540, AT4G18905, AT4G18975, AT4G19045, AT4G19130, AT4G19530, AT4G19550, AT4G19580, AT4G19670, AT4G19820, AT4G19925, AT4G19970, AT4G20200, AT4G20210, AT4G20230, AT4G20810, AT4G20840, AT4G21445, AT4G21460, AT4G21630, AT4G21745, AT4G21920, AT4G21970, AT4G22285, AT4G22320,
AT4G22580, AT4G22620, AT4G22820, AT4G22850, AT4G23030, AT4G23110, AT4G23530, AT4G23870, AT4G23950, AT4G24070, AT4G24550, AT4G24600, AT4G24790, AT4G24830, AT4G25210, AT4G25260, AT4G25930, AT4G25940, AT4G26060, AT4G26095, AT4G26120, AT4G26220, AT4G26240, AT4G26288, AT4G26390,
AT4G26540, AT4G26600, AT4G26710, AT4G26770, AT4G26950, AT4G27130, AT4G27290, AT4G27300, AT4G27340, AT4G27450, AT4G27700, AT4G27870, AT4G28080, AT4G28088, AT4G28240, AT4G28450, AT4G29240, AT4G29400, AT4G29735, AT4G29750, AT4G29780, AT4G29890, AT4G30170, AT4G30820, AT4G30910,
AT4G30990, AT4G31310, AT4G31810, AT4G31880, AT4G32130, AT4G32160, AT4G32295, AT4G32330, AT4G32960, AT4G33060, AT4G33110, AT4G33480, AT4G33620, AT4G33640, AT4G33760, AT4G33865, AT4G34310, AT4G34560, AT4G34630, AT4G34730, AT4G35110, AT4G35130, AT4G35370, AT4G35680, AT4G35725,
AT4G35750, AT4G35850, AT4G35940, AT4G36120, AT4G36130, AT4G36550, AT4G36820, AT4G36850, AT4G36960, AT4G36970, AT4G37235, AT4G37250, AT4G37553, AT4G37705, AT4G37850, AT4G38370, AT4G38490, AT4G38545, AT4G38690, AT4G39050, AT4G39280, AT4G39675, AT4G39690, AT4G39750, AT4G39960,
AT4G39970, AT4G40000, AT5G01260, AT5G01300, AT5G01420, AT5G01660, AT5G01760, AT5G02000, AT5G02021, AT5G02160, AT5G02280, AT5G02460, AT5G02520, AT5G02650, AT5G02660, AT5G02710, AT5G02860, AT5G02940, AT5G02960, AT5G03310, AT5G03330, AT5G03460, AT5G03545, AT5G04070, AT5G04235,
AT5G04460, AT5G04520, AT5G04600, AT5G04920, AT5G05130, AT5G05210, AT5G05370, AT5G05750, AT5G05990, AT5G06110, AT5G06130, AT5G06360, AT5G06380, AT5G06400, AT5G06410, AT5G06440, AT5G06470, AT5G06560, AT5G06770, AT5G06970, AT5G06980, AT5G07170, AT5G07215, AT5G07675, AT5G07685,
AT5G07800, AT5G08110, AT5G08230, AT5G08320, AT5G08400, AT5G08450, AT5G08520, AT5G09445, AT5G09800, AT5G09876, AT5G10150, AT5G10320, AT5G10340, AT5G10540, AT5G10710, AT5G10950, AT5G11080, AT5G11960, AT5G12085, AT5G12110, AT5G12340, AT5G12900, AT5G13070, AT5G13140, AT5G13230,
AT5G13475, AT5G13825, AT5G13880, AT5G14460, AT5G14480, AT5G14510, AT5G14520, AT5G14580, AT5G14990, AT5G15070, AT5G15140, AT5G15190, AT5G15853, AT5G16070, AT5G16170, AT5G16220, AT5G16410, AT5G16680, AT5G16720, AT5G16730, AT5G16890, AT5G17070, AT5G17160, AT5G17380, AT5G17530,
AT5G17570, AT5G17650, AT5G17730, AT5G17960, AT5G18200, AT5G18202, AT5G18340, AT5G18400, AT5G18490, AT5G18600, AT5G18640, AT5G18900, AT5G19025, AT5G19097, AT5G19340, AT5G19440, AT5G19480, AT5G19570, AT5G19920, AT5G19960, AT5G20030, AT5G20600, AT5G20780, AT5G20950, AT5G21020,
AT5G21070, AT5G21100, AT5G21970, AT5G22450, AT5G22560, AT5G22700, AT5G22840, AT5G22930, AT5G23110, AT5G23160, AT5G23170, AT5G23240, AT5G23280, AT5G23405, AT5G23950, AT5G24320, AT5G24352, AT5G24480, AT5G24735, AT5G24820, AT5G24890, AT5G24915, AT5G25000, AT5G25290, AT5G25310,
AT5G25470, AT5G25860, AT5G26114, AT5G26270, AT5G26320, AT5G26345, AT5G26800, AT5G26830, AT5G27010, AT5G27095, AT5G27230, AT5G27240, AT5G27280, AT5G27345, AT5G27400, AT5G27490, AT5G27505, AT5G27606, AT5G27705, AT5G27730, AT5G27770, AT5G27800, AT5G27850, AT5G27860, AT5G27890,
AT5G27920, AT5G28040, AT5G28056, AT5G28190, AT5G28240, AT5G28250, AT5G28260, AT5G28300, AT5G28405, AT5G28463, AT5G28491, AT5G28495, AT5G28497, AT5G28500, AT5G28520, AT5G28545, AT5G28605, AT5G28672, AT5G28730, AT5G28776, AT5G28892, AT5G28894, AT5G28927, AT5G28930, AT5G28935,
AT5G28940, AT5G29029, AT5G29550, AT5G29560, AT5G29577, AT5G29580, AT5G29602, AT5G29624, AT5G30269, AT5G30390, AT5G30490, AT5G30721, AT5G31122, AT5G31804, AT5G32053, AT5G32112, AT5G32404, AT5G32616, AT5G32950, AT5G33050, AT5G33257, AT5G33380, AT5G33442, AT5G33533, AT5G33990,
AT5G34728, AT5G34770, AT5G34820, AT5G34840, AT5G34860, AT5G34882, AT5G34925, AT5G34930, AT5G35076, AT5G35090, AT5G35100, AT5G35116, AT5G35120, AT5G35200, AT5G35240, AT5G35320, AT5G35370, AT5G35413, AT5G35555, AT5G35560, AT5G35680, AT5G35688, AT5G35725, AT5G35775, AT5G35820,
AT5G35860, AT5G35870, AT5G35926, AT5G35930, AT5G35935, AT5G35965, AT5G35995, AT5G36125, AT5G36226, AT5G36930, AT5G36980, AT5G36990, AT5G37320, AT5G37351, AT5G37352, AT5G37381, AT5G37430, AT5G37440, AT5G37560, AT5G37875, AT5G38070, AT5G38100, AT5G38200, AT5G38285, AT5G38393,
AT5G38440, AT5G38460, AT5G38510, AT5G38610, AT5G38690, AT5G38710, AT5G38850, AT5G39010, AT5G39080, AT5G39110, AT5G39530, AT5G39533, AT5G39770, AT5G39970, AT5G40348, AT5G40460, AT5G40490, AT5G40630, AT5G40690, AT5G40790, AT5G40880, AT5G40900, AT5G41140, AT5G41170, AT5G41280,
AT5G41470, AT5G41620, AT5G41670, AT5G41755, AT5G41810, AT5G41835, AT5G42190, AT5G42200, AT5G42203, AT5G42280, AT5G42320, AT5G42560, AT5G42660, AT5G42690, AT5G43120, AT5G43401, AT5G43830, AT5G44000, AT5G44040, AT5G44080, AT5G44260, AT5G44306, AT5G44375, AT5G44380, AT5G44585,
AT5G44660, AT5G45240, AT5G45520, AT5G45660, AT5G45715, AT5G45840, AT5G45973, AT5G46000, AT5G46710, AT5G46770, AT5G46920, AT5G46940, AT5G47020, AT5G47090, AT5G47130, AT5G47260, AT5G47360, AT5G48020, AT5G48270, AT5G48290, AT5G48340, AT5G48570, AT5G48970, AT5G49060, AT5G49100,
AT5G49120, AT5G49140, AT5G49320, AT5G49440, AT5G49448, AT5G49690, AT5G49710, AT5G50110, AT5G50310, AT5G50340, AT5G50360, AT5G50361, AT5G50760, AT5G51190, AT5G51270, AT5G51390, AT5G51580, AT5G51680, AT5G52010, AT5G52901, AT5G53070, AT5G53140, AT5G53150, AT5G53330, AT5G53440,
AT5G53500, AT5G53620, AT5G53750, AT5G53780, AT5G53790, AT5G53830, AT5G54460, AT5G54530, AT5G54540, AT5G54569, AT5G54585, AT5G54930, AT5G55040, AT5G55100, AT5G55132, AT5G55520, AT5G55570, AT5G55690, AT5G55830, AT5G56050, AT5G56100, AT5G56120, AT5G56160, AT5G56200, AT5G56350,
AT5G56400, AT5G56440, AT5G56820, AT5G56865, AT5G57100, AT5G57150, AT5G57710, AT5G57785, AT5G58020, AT5G58280, AT5G58412, AT5G58720, AT5G59050, AT5G59140, AT5G59230, AT5G59350, AT5G60130, AT5G60140, AT5G60142, AT5G60190, AT5G60260, AT5G60530, AT5G60680, AT5G60820, AT5G60840,
AT5G61040, AT5G61110, AT5G61240, AT5G61300, AT5G61330, AT5G61445, AT5G61490, AT5G61560, AT5G61570, AT5G61620, AT5G61660, AT5G62280, AT5G62350, AT5G62370, AT5G62560, AT5G62750, AT5G62820, AT5G62910, AT5G62998, AT5G63060, AT5G63190, AT5G63195, AT5G63220, AT5G63250, AT5G63520,
AT5G63640, AT5G63740, AT5G63820, AT5G63905, AT5G63960, AT5G64450, AT5G64550, AT5G64552, AT5G64685, AT5G64790, AT5G64910, AT5G64950, AT5G65100, AT5G65170, AT5G65480, AT5G65660, AT5G65860, AT5G66340, AT5G66430, AT5G66540, AT5G66590, AT5G66675, AT5G66940, AT5G67340, AT5G67411,
AT5G67460, AT5MAT, ATB' DELTA, ATBCAT-5, ATE1, ATERDJ3A, ATERDJ3B, ATG13, ATHM2, ATI2, ATKRS-1, ATL4H, ATM1, ATM2, ATMAP65-6, ATML1, AtMYB103, ATPC1, ATPMEPCRB, ATRZ-1A, AtSec20, AtSPO22, ATX1, AUR2, AVA-P2,
B ALPHA, BAG1, BAM1, BBX12, BBX16, BBX18, BBX21, BBX26, BBX27, BBX28, BCAT-1, BCAT-2, BEE1, BEL1, BFT, BGAL2, BGLU1, BGLU16, BGLU21, BGLU28, BGLU31, BGLU45, BHLH101, BHLH32, BIR1,
BIR6, BLH5, BLH6, BMY3, BOP1, BPG2, BPM4, BPS1, BR6OX1, BR6OX2, BRCA1, BRM, BS1, BSK1, BSK10, BSM, BT2, BT5, BUB3.1, BUB3.2, BUD2, BUG22, bZIP1, BZIP24, BZIP49,
bZIP58, c-NAD-MDH2, C/VIF1, C2, C4H, CA1, CA2, CAB3, CAC1, CALS1, CAM5, Cand3, Cand6, CAT1, CAT3, CAX5, CCR1, CCR3, CDF1, CDKB1;1, CDKB2;2, CDKC2, CDKD1;3, CDPK9, CEF,
CEP2, CER3, CERK1, CGA1, CH1, CHAL, CHB3, CHLM, chr31, CHR38, CHUP1, CHX9, CHY1, CID7, CINV1, CIP4.1, CIPK25, CIPK5, CKB2, ckl3, ckl4, CLC-E, CLE1, CLE16, CLE2,
CLE44, CLS, CML42, CNGC8, COI1, CPK2, CPK22, CPK31, CPK32, CPL1, CPN60B, CPR1, CPSF73-II, CR88, CRF11, CRK29, CRK38, CRK42, CRLK1, CRR2, CRR21, CRT1a, CRY1, CSI1, CSLB04,
CSLC6, CSLD4, CSLG1, CSTF77, CSY1, CSY2, CSY5, CUL3B, cwINV4, CYCA3;4, CYCB2;3, CYCB3;1, CYCD3;3, CYCD5;1, CYP51G1, CYP705A1, CYP705A4, CYP705A8, CYP706A5, CYP71B12, CYP71B2, CYP71B7, CYP76C1, CYP76C4, CYP76C6,
CYP79B3, CYP81D8, CYP83A1, CYP84A4, CYP87A2, CYP94D1, CYTOSLEEPER, DAC, DAL1, DAR7, DCI1, DDB1A, DDB1B, DDL, DEAR2, DEG10, DER2.1, DER2.2, DFL1, DGR2, DIN11, DIP2, DIS2, DiT2.2, DND1,
DOG1, DOGT1, DOT2, DOX1, DREB26, DRH1, DSEL, DSS1(I), DUF8, DWF4, DYW1, ECA3, ECHID, ECIP1, ECP63, ECT7, ECT8, EDA16, EDE1, EGL3, EHD1, EHD2, EID1, EIF3C, EIF3E,
EIF4A-2, EIR1, ELF4-L1, ELF4-L3, ELF4-L4, ELP2, emb1138, emb1211, emb1507, EMB1674, EMB1691, EMB175, EMB1865, EMB2083, EMB2261, emb2394, EMB2756, EMB2761, EMB2763, EMB2773, EMB2788, EMB3011, EMB3012, EMB3114, EMB3120,
EMB3142, EML2, EMP1, ENDO4, ENOC, ENODL13, ENODL16, ERA1, ERF3, ERF73, ERMO2, ERO1, ESE2, ESR1, EX1, EXL3, EXLB1, EXO70A1, EXO70A3, EXO70B2, EXO70C1, EXO70D2, EXO70H1, EXO70H8, EXP3,
EXPA15, EXT13, FAB1B, FAC1, FAC19, FAR1, FBA7, FBS2, FdC2, FDM4, FHY1, FIM5, FIP1[V], FIS2, FKBP13, FKBP15-1, FOA1, FOLK, FRO7, FRS2, FT1, FTSH1, ftsh10, ftsh3, FUS3,
FUT11, FUT12, FUT13, FUT8, FZF, FZL, G6PD5, GAE5, GAI, GAMMA CA1, GAMMA-ADAPTIN 1, GAPA-2, GAPC1, GATA15, GATA27, GATA3, GATL3, GBF4, GCH, GCR1, GDI2, GGP3, GGT3, GH9B15, GH9C3,
GID1C, GLR1.4, GLR2.9, GLU1, GLY3, GLYR2, GNC, GolS6, GPAT3, GPAT4, GPCR, GPDHC1, GPX4, GRF10, GRF11, GRF2, GRF3, GRF5, GRIK1, GRL, GSA2, GSL03, GSL09, GSL11, GSL12,
GSR2, GSTF10, GSTF14, GSTU5, GT13, GTE2, GTG1, GUN5, GUT15, GXMT1, GYRB1, GYRB2, GYRB3, HAB1, HAOX2, HAP8, Haspin, HAT14, HB-12, HB21, HB26, HB30, HB40, HBT, HCC1,
HCF136, HCS1, HCS2, HD2B, HDG1, HDG11, HEMA3, HFR1, HGL1, HHP2, HHP3, HINT4, HIP1, HIPP21, HIPP22, HKL1, HKT1, HL, HMA2, HMGB5, HMGB6, HOG1, HPT1, HR4, HSC70-1,
Hsp89.1, HT1, HTA6, HTA7, HUB1, HVA22A, HVA22C, HXK1, HXK2, HYP1, IAA1, IAA10, IAA16, IAA8, IAGLU, IAR4, IBM1, ICL, IKU2, ILL3, ILL6, INT1, INT4, iPGAM1, IQD13,
IQD28, IQD29, IRE1A, IWS1, J3, JAL34, JAZ7, JMJ14, KAB1, KAK, KAPP, KAT3, KCO5, KCO6, KCS12, KCS15, KELP, KNAT6, KT1, KUP10, LAC12, LAC14, LACS1, LAF1, LBD11,
LBD29, LBO1, LCR43, LCR44, LCR52, LCV2, LDL3, LEA, LEA7, LEC2, LEP, LHCA1, LHCA2, LHCA4, LHCB2.1, LHCB2.2, LHCB4.1, LHCB4.3, LHT2, LigB, LIN2, LINC3, LINC4, LIP1, LOG2,
LOG7, LOL1, LON1, LOX2, LOX5, LpxA, LpxD1, LQY1, LRS1, LRX2, LSH4, LSMT-L, LST8-1, LTA3, LTP12, LTPG2, LUP1, LYK4, LysoPL2, LZF1, MAD1, MAF3, MAKR2, MAM1, MAP3KA,
MAP65-5, MAP65-8, MAP70-1, MAP70-4, MAP70-5, MAPKKK13, MAX2, MBD4, MCM4, MCM5, MEA, MEB1, MEB2, MED19A, MEE14, MEE27, MEE31, MEE69, MEE8, MEE9, MEF3, MEKK1, MES10, MES11, MES16,
MES3, Mfl1, MIOX1, MIOX4, MIR156a, MIR157c, MIR159c, MIR166f, MIR167a, MIR169d, MIR391, MIR413, MIR414, MIR447a, MIR773a, MIR822, MIR823, MIR848, MIR861, MIR865, MIRO1, MIRO3, ML3, MLP43, MOM,
MOS7, MPK17, MPK19, MPK5, MPK6, MPK7, MRL7-L, MRU1, MSL9, MSS3, MST1, MTK, mtLPD1, mtLPD2, MTO1, MUG1, MUG6, MURE, MUS81, MVD1, MYB10, MYB106, MYB108, MYB115, MYB120,
MYB21, MYB25, MYB33, MYB37, MYB4, MYB40, MYB52, MYB56, MYB59, MYB61, MYB65, MYB7, MYB81, MYB84, MYB85, MYB87, MYB88, MYB92, MYBL2, MYC4, NAC007, NAC010, NAC015, NAC025, NAC058,
NAC063, NAC069, NAC074, NAC076, NAC090, NAC093, NAC101, NAC105, NAC2, NAC6, NAF1, NAI2, NAM, NAMT1, NAP1;3, NBS1, NDL2, NDT1, NEK2, NET2D, NF-YA7, NF-YB3, NF-YC5, NFXL2, NGA3,
NHD1, NIP5;1, NIT1, NIT2, NIT4, NOF1, NOV, NPL41, NPY5, NQR, NRPB1, NRPB7, NRPD1A, NRT1.1, NRT1.8, NSF, NSP1, NST-K1, NTF2A, NUDT10, NUDT21, NUDT9, NUDX14, NUDX15, NUFIP,
NVL, NYC1, OBP4, OCP3, OEP16-3, OEP7, OFP15, OLEO3, ORC1A, ORC3, ORC5, ORP1A, ORP2B, OSB3, OSM34, OTP85, OXS2, OXS3, P1R1, p24beta2, PAO1, PAO5, PAP1, PAP10, PARP2,
PAT2, PATL1, PBB2, PCL1, PCN, PDE320, PDE334, PDE337, PDF2, PDIL2-3, PDIL5-2, PDLP6, PEP, PERK2, PERK6, PEX1, PEX11A, PEX11B, PEX5, PFA-DSP1, PFD3, PGAZAT, PGK, PGPS2, PGSIP8,
PHOS32, PHOS34, PHT1;4, PHT1;9, PHT3;1, PHT4;6, PI, PIE1, PIF3, PIF4, PIL6, PIN1, PIN4, PIP3, PIP5K1, PIPK11, PIRL3, PIRL4, PIRL9, PKT3, PLAT3, PLC4, PLC5, PLDALPHA1, PLDGAMMA1,
PLS, PMAT2, PME5, PMEPCRA, PnsB2, PnsB5, PnsL1, PORB, PP2-A13, PP2-A2, PP2-A8, PP2-B15, PPC2, PPCK1, PRA1.C, PRD1, PRH75, PRK, PRK5, PRL1, PRMT10, PRR5, PRS3, PRSL1, PRT1,
PRXR1, PSAD-1, PSAE-1, PSAL, PSAN, PSAT1, PSB27, PSB28, PSBO1, PSBO2, PSBX, PSD2, PSF1, PSK1, PSK4, PSRP4, PSRP6, PTAC14, PTAC16, PTAC17, PTAC6, PTL, PTR1, PTR3, PUB15,
PUB8, PUM10, PUM18, PUM19, PUM9, PUP1, PUP10, PUR4, PUT2, PYD4, QPT, QRT2, QSOX1, QUL2, RAB18, RAB7A, RABE1b, RABH1e, RAD4, RAD50, RAD51B, RAD51C, RAD52-2, RALFL12, RALFL14,
RALFL19, RALFL9, RAN4, RAP2.10, RAP2.4, RAP2.7, RAV1, RAV2, RAX2, RBCS1A, RBCS1B, RBCS2B, RBCS3B, RBL, RBL10, RBL7, RBOH F, RBOHD, RBP47B, RBR1, RCAR1, RCI2A, RD20, RECA2, REF6,
REM1, RFR1, RGA1, RGXT3, RHA1B, RHD4, RHF2A, RHON1, RHS8, RIC10, RL5, RL6, RLP27, RLP51, RMA3, RMI1, RP2, RPA2, RPA32B, RPF2, RPK1, RPL12-B, RPL15, RPL16A, RPP5,
RPP8, RPS17, RPS19, RPS9, RR12, RR19, RR24, RSH3, RSU1, RSY3, RTE1, RTFL10, RTFL12, RTFL21, RUG3, RUS2, RXF26, SAB, SAC3B, SADHU3-1, SAE2, SAG29, SAHH2, SAP, SAP130a,
SC3, SCL14, SCPL13, SCPL27, SCPL32, SCPL7, SCR, SCRL5, SDC, SDE3, SDF2, SDG16, SDG20, SDG29, SDH1-1, SDH4, SDT, SEC1A, SEC8, SECE1, SEN1, SEP4, SESA5, SEX1, SFP1,
SFP2, SGR5, SGS3, SHA, SHM7, SHOC1, SIP1, SIP2, SK13, SK18, SK32, SK4, SK42, SKIP1, SKIP2, SKIP4, SKOR, sks12, sks4, SKS6, SMB, SMC2, SmD3, SNG1, SNL4,
SNRK2.1, SNX2a, SNX2b, SOB5, SOFL2, SOT16, SOT17, SOT18, SPDS2, SPP1, SPPL5, SPS2F, SR, SR1, SRC2, SRS2, SRS5, SS3, SSL4, SSP5, ST4A, STIPL1, STP1, STP14, STP2,
STRS2, STT3A, STZ, SUC2, SULTR3;5, SULTR4;1, SULTR4;2, SUN2, SUR1, SUVH1, SUVR4, SVB, SWEET11, SWEET12, SWEET9, SYP112, SYP131, TAF12, TAFII59, TAP46, TAS3, TASIR-ARF, TBL11, TBL12, TBL23,
TBL33, TBL7, TCX2, TDT, TDX, TED7, TERT, TES, TET12, TET2, TET3, TET4, TGA10, TGA7, TGA9, TGH, TH7, THI2.2, THIC, TI1, Tic62, TIL1, TIL2, TIM17-3, TIM44-2,
TINY2, TLP1, TMT2, TOC1, TOC132, TOM5, TOP1ALPHA, TOP1BETA, TOPP4, TOPP6, TOPP8, TOR, TOZ, TPK4, TPP, TPP2, TPR16, TPR5, TPS04, TPS10, TPS5, TPS8, TPS9, TPX2, TRFL1,
TRFL10, TRM25, TRO, TRZ4, TSA1, TSD2, TT10, TT2, TTN1, TTN7, TUB8, TXND9, TZP, U1A, UBC14, UBC23, UBC36, UBC4, UBC5, UBP1, UBP16, UBP17, UBP1B, UBP20, UBP21,
UBP5, UBQ1, UBQ10, UBQ12, UCC1, UCH1, UCN, UGD2, UGP2, UGP3, UGT72E3, UGT76E2, UGT85A3, UKL5, ULI3, UMAMIT19, UPB1, UPL5, UPS1, UTR1, UTR2, UTR6, UVH3, VAMP714, VAMP728,
VCS, VFB3, VHA-A, VHA-A2, VIP4, VPS20.1, VPS24.2, VPS26A, WAKL4, WAT1, WCRKC1, WHY3, WIH2, WIP3, WNK10, WR3, WRI4, WRKY13, WRKY21, WRKY27, WRKY3, WRKY38, WRKY42, WRKY46, WRKY61,
WRKY62, WRKY75, XERO1, XIE, XIF, XIK, XPO1B, XRCC2, XTH3, XTH5, XYL4, XYP2, YAO, YDA, YLMG1-2, YLMG2, YLS2, ZCF125, ZF14, ZFHD1, ZFP8, ZIP8, ZPR3
